# PI3K/AKT/MTOR Signaling Activation by Blocking of Tumor Suppressors

Organism: Homo sapiens
Source: Enrichr library Elsevier Pathway Collection
Set type: genes taking part in a curated pathway
Resource: http://www.transgene.ru/disease-pathways/

Genes (25):
- AKT1 (AKT serine/threonine kinase 1)
- AKT2 (AKT serine/threonine kinase 2)
- AKT3 (AKT serine/threonine kinase 3)
- BAD (BCL2 associated agonist of cell death)
- BAX (BCL2 associated X, apoptosis regulator)
- BMI1 (BMI1 proto-oncogene, polycomb ring finger)
- CASP9 (caspase 9)
- CTNNB1 (catenin beta 1)
- FLCN (folliculin)
- FOXO1 (forkhead box O1)
- FOXO3 (forkhead box O3)
- GSK3B (glycogen synthase kinase 3 beta)
- INPP4B (inositol polyphosphate-4-phosphatase type II B)
- MDM2 (MDM2 proto-oncogene)
- MTOR (mechanistic target of rapamycin kinase)
- NEDD4 (NEDD4 E3 ubiquitin protein ligase)
- PDPK1 (3-phosphoinositide dependent protein kinase 1)
- PREX2 (phosphatidylinositol-3,4,5-trisphosphate dependent Rac exchange factor 2)
- PTEN (phosphatase and tensin homolog)
- RHEB (Ras homolog, mTORC1 binding)
- STK11 (serine/threonine kinase 11)
- TP53 (tumor protein p53)
- TSC1 (TSC complex subunit 1)
- TSC2 (TSC complex subunit 2)
- XAF1 (XIAP associated factor 1)
